GO term: sphingolipid biosynthetic process
Species: Caenorhabditis elegans
Database: Gene Ontology annotations
Description: The chemical reactions and pathways resulting in the formation of sphingolipids, any of a class of lipids containing the long-chain amine diol sphingosine or a closely related base (a sphingoid).
Identifier: GO:0030148
Synonyms: sphingolipid anabolism; sphingolipid biosynthesis; sphingolipid formation; sphingolipid synthesis
Parent terms: is a sphingolipid metabolic process; is a lipid biosynthetic process
Child terms with annotated genes: sphingomyelin biosynthetic process (5); glycosphingolipid biosynthetic process (6); ceramide biosynthetic process (24); sphingoid biosynthetic process (6)
Aspect: biological process
Evidence codes: IBA biological aspect of ancestor; IEA electronic annotation

Genes annotated directly (3):
- F33D4.4 (Putative sphingolipid delta(4)-desaturase): involved in, IEA
- ttm-5 (Putative sphingolipid delta(4)-desaturase/C4-monooxygenase): involved in, IEA
- Y37E11AM.3 (3-dehydrosphinganine reductase;3-ketodihydrosphingosine reductase): involved in, IEA; IBA

Genes annotated directly: involved in, IBA (11):
elo-1, elo-2, elo-3, elo-4, elo-5, elo-6, elo-7, elo-8, elo-9, hpo-8, R10E4.9

Further genes annotated to more specific terms (27):
bre-4 hyl-2 sphk-1 fath-1 cgt-3 sptl-3 sptl-1 cgt-1 hyl-1 cgt-2 sptl-2 F52C9.3 asm-1 T27F6.6 ceh-93 bre-3 asm-2 sms-3 R05D11.9 bre-5 sms-1 lagr-1 F53B1.2 sms-2 W02F12.2
asm-3 sms-5
